# mmu-miR-1b-3p

Organism: Mus musculus
Source: Enrichr library TargetScan microRNA 2017
Set type: predicted targets of a microRNA
Resource: http://www.targetscan.org/

Genes (1474):
2900026A02Rik, 6430548M08Rik, Aak1, Aars2, Abca8b, Abcd2, Abi3bp, Abr, Abtb3, Acadm, Acox3, Acsl5, Actc1, Actr2, ACTR3C, Acvr2a, Acvr2b, Adam17, Adam19, Adam8, Adamts15, Adamts17, Adamts6, Adamtsl4, Adar,
Adcy1, Adcyap1r1, Adgra1, Adgrf3, Adgrg5, Ado, Adprhl1, Adrb2, Adrb3, ADSS, Afap1, Afdn, Agfg1, Agfg2, Ago1, Ago4, Ahcyl1, Ahnak2, Akap13, Akap14, Akirin2, Akt1s1, Aldh1l1, Aldh3a2, Aldoc,
Alg10, Alpi, ALPP, Alppl2, Ammecr1l, Angel1, Angpt2, Ankib1, Ankrd12, Ankrd13a, Ankrd13b, Ankrd33b, Ankrd52, Ankrd6, Ano7, Antxr1, Ap2b1, Apbb2, Apln, Aplnr, Aplp2, Aqp1, Arf5, Arfgap2, Arhgap18,
Arhgap27, Arhgap29, Arhgap42, Arhgef17, Arhgef28, Arl13b, Arl3, Armcx3, ARMS2, Arnt, Arrb1, Arv1, Asb13, Asb14, Asb8, Asic1, Asic4, Atf5, Atf7, Atg7, Atm, Atmin, Atosa, Atp10b, Atp4a,
Atp7a, Atrx, Atxn2, Atxn7, Atxn7l1, Atxn7l3, Atxn7l3b, Aup1, Awat2, B3galnt1, B4galt1, B4galt4, B4galt5, Bace1, Baiap2l2, Basp1, Bax, Bbs7, Bcan, Bcap31, Bcl2, Bcl2l11, Bcl7a, Bcr, Bean1,
Bend3, Best3, Bet1l, Bhlhe41, Bicdl1, Blcap, Bltp3a, Bmf, Bmp7, Bmp8a, Bmpr1a, Bnc2, Brwd1, Bsn, Btbd18, Btla, C10ORF10, C10ORF105, C14ORF37, C15ORF52, C17ORF102, C17ORF50, C1ORF116, C1ORF158, C1ORF198,
C1ORF21, C1ORF216, C1ORF74, C20ORF203, C22ORF46, C2cd2, C2cd2l, C2cd5, C2ORF54, C2ORF68, C5ORF30, C5ORF63, C6ORF89, C7, C8ORF44-SGK3, C9ORF129, C9ORF50, C9orf72, Ca12, Cabp7, Cacng4, Cadm3, Calcr, Calhm1, Calu,
Camk2a, Camk2g, Camk2n2, Capn9, Capns1, Casr, Casz1, Cbl, Cbln2, Cbx5, Ccdc3, Ccdc82, Ccdc85c, Ccdc93, Ccdc97, Cckbr, Ccnd1, Ccnd2, Ccnd3, Cd2ap, Cd40lg, Cd47, Cd93, Cdc14b, Cdc42bpa,
Cdc42ep1, Cdc42ep3, Cdc42se2, Cdh16, Cdk10, Cdk18, Cdk5r1, Cdk5r2, Cdk6, Celf1, Celf2, Celf5, Celsr1, Cenpb, Ces4a, Cftr, Chd5, Chd8, Chl1, Chmp2b, Chmp3, Chrdl1, Chst11, Chst3, Chtf8,
Churc1, Cidea, Cideb, Cilk1, Cisd2, Cisd3, Ckap4, Clcn5, Cldn10, Clec16a, Clec5a, Clic6, Clip3, CLLU1, Clmn, Cln8, Cluh, Clybl, Cmtm4, Cmtm5, Cnga1, Cnnm3, Cnot1, Cnot6, Cnrip1,
Cntd1, Col14a1, Col4a1, Col4a3, Col5a1, Col5a3, Coro2a, Cpeb3, Cpn2, Cpne7, Cpped1, Cpt1a, Cptp, Crabp1, Creb3l2, Cripto, Crtam, Crtc3, Csdc2, Csk, Csnk1g1, Cspg4, Csrnp1, Cst9, CTAG1A,
CTAG1B, Ctag2, Ctdsp2, Ctdspl2, Ctif, Ctnna1, Cux1, Cx3cl1, Cxadr, Cxcl12, Cyb561d1, Cyb5b, Cyfip2, Cygb, Cyp24a1, Cyp2u1, Cyrib, Cys1, Cyth4, Cyyr1, Dab2ip, Dapp1, DAZ1, DAZ2, DAZ3,
DAZ4, Dazl, Dcaf10, Dcaf17, Dcaf7, DCANP1, Dctn4, Dcun1d5, Dcx, Ddb2, Ddit3, Ddit4l, Ddr2, Ddx3y, Dele1, Dennd10, Dennd1b, Dennd4a, Derl3, Dgcr8, Dhx38, Dhx8, Dio2, Dip2c, Diras2,
Dlat, Dlg2, Dlgap1, Dlgap2, Dlst, Dlx3, Dmbx1, Dmc1, Dna2, DNAJC25-GNG10, Dnajc5, Dnal1, Dnali1, Doc2a, Dock1, Dock9, Dpf1, Dph3, Dpy19l2, Dpysl5, Drap1, Drc11, Drd2, Dusp6, Dynlrb2,
Dyrk1b, Dyrk2, E2f2, E2f6, E2f7, Rho, Eaf1, Ebf1, Echdc3, Edem1, Eeig2, Efemp1, Efhc1, Efnb3, Egln1, Eif3j1, Eif4e, Eif5, Elf4, Eln, Elovl2, Elovl3, Elovl4, Eml1, Enah,
Enam, Enc1, Enkd1, Enoph1, Enpep, Enpp4, Entpd7, Epb41l5, Epm2aip1, Eps15, Eps8l2, Eps8l3, Erbb4, Erc1, Ercc4, Erg, Ermap, Ero1b, Esr2, Esrp2, Esrrg, Etf1, Etnk2, Etv1, Exd2,
Exoc2, Exosc5, Eya2, F9, Fads2, Fam120c, Fam124a, Fam131b, Fam149b, Fam174b, Fam193a, Fam219a, Fam43b, Fam81a, Fancd2os, Fastkd2, Fat3, Fat4, Fbln1, Fbxl17, Fbxl19, Fbxl20, Fbxl9, Fbxo32, Fbxo41,
Fbxw11, Fbxw5, Fen1, Fermt2, Fgf11, Fkbp9, Fkrp, Fktn, Flt1, Flt4, Fmnl3, Fn1, Fndc3b, Fndc4, Foxc1, Foxe1, Foxi1, Foxk1, Foxo1, Foxp3, Foxp4, Foxred2, Frmpd2, Frzb, Fstl3,
Fth1, Fto, Furin, Fus, Fxn, Fxr2, Fxyd7, Fyco1, Fzd1, Fzd3, Fzd4, Gab2, GAB4, Gabarapl1, Gabra5, Gabrb2, Gad1, Gale, Galnt1, Galnt14, Galnt2, Gan, Ganab, Ganc, Gap43,
Garin5b, Gatad1, Gatad2b, Gatd3a, Gbgt1, Gcgr, Gclm, Gdap1, Gdi1, Gdpd4, Gdpd5, Gen1, Get4, Gfap, Gfpt2, Gfra1, Ggn, Ggt6, Ghrh, Gipc2, Git2, Gjb6, Glb1, Gle1, Glg1,
Glp1r, Glra2, Glyctk, Gnao1, Gnaq, Gnat1, Gnb1, Gne, Gng10, Gnl1, Gorasp2, Gosr2, Gpam, Gpd2, Gpr153, Gpr179, Gpr26, Gpr82, Gps2, Gpt2, Gpx2, Gpx3, Grem2, Grid1, Grin2a,
Grin3a, Grn, Gsk3a, Gstm1, Gstm2, Gstm5, Gtf2b, Gtf2e1, Gtpbp10, Ngb, Gxylt1, H2aj, Hacl2, Hbp1, Hcfc1, Hdac5, Hdac9, Hdlbp, Hdx, Hecw2, Hepacam, Hfe, Hgs, Hgsnat, Hibadh,
Hic2, Hif1an, Hipk2, Hlcs, Hmbox1, Hmga2, Hnrnpa2b1, Hnrnpul2, Homer1, Hook1, Hook3, Hoxa3, Hoxa9, Hoxb4, Hoxb9, Hoxc10, Hoxd11, Hpdl, Hrh4, Hs1bp3, Hs2st1, Hs3st4, Htr2c, Htr7, Htt,
Hvcn1, Hycc2, Hydin, Icmt, Idh3a, Ift54, Igbp1, Igf2, Igsf3, Ikbke, Ikzf2, Insr, Insyn2a, Ip6k3, Ipcef1, Ipo9, Iqch, Irag2, Irak1, Irf4, Irgq, Irs1, Ism2, Isoc1, Itpkb,
Itprid2, Itsn1, Jag2, Jak1, Jdp2, Jmy, Jph2, Jpt1, Jrk, Katnip, Kbtbd11, Kbtbd12, Kbtbd3, Kcna1, Kcna3, Kcnab3, Kcnd3, Kcng4, Kcnh8, Kcnip2, Kcnj10, Kcnj4, Kcnma1, Kcnn4, Kcnq3,
Kcnq5, Kctd10, Kctd16, Kctd20, Kctd3, Kdm2a, KIAA0040, KIAA1147, KIAA1324, Kif12, Kif1c, Kit, Klf12, Klf13, Klf15, Klhdc3, Klhl15, Klhl25, Klhl3, Klhl31, Klhl32, Klhl7, Klrd1, Kmt2a, Kmt5c,
Kpnb1, Kremen1, Krt6b, Krt71, Krt73, Krt80, Ksr2, L2hgdh, Lalba, Lamp2, Large1, Larp4b, Larp6, Ldlrad4, Lhx6, Lif, Lima1, Limch1, Limd2, Lin28a, Lin9, LINC01600, Lingo4, Lmx1a, Lmx1b,
Lpp, Lratd2, Sap25, Lrp12, Lrrc14, Lrrc20, Lrrc58, Lrrfip1, Ly6e, Macc1, Bap1, Man2a2, Map1a, Map1b, Map2k3, Map3k10, Mapkap1, Mapkapk2, Mapre2, Mapre3, Marchf3, Mat1a, Matn1, Mavs, Max,
Mboat2, Mcrs1, Mdga1, Mecom, Med12l, Med13, Med22, Med27, Mef2a, Megf11, Megf6, Hgf, Metrn, Mettl1, Mettl16, Mettl25b, Mex3d, Mfap3l, Mgat5b, Mgme1, Mia2, Mical3, Mims1, MIR1-1HG, Mmd,
Mmgt1, Mmp2, Mn1, Mob3b, Mobp, Mgat1, Mon1b, Mpi, Mpp2, Mpst, Mrc2, Mrgprf, Mrpl30, Mrpl45, Mrps10, Mrps18c, Mtf1, Mtmr9, Mtr, Mtrex, Mtss2, Mtus2, Mvb12b, Mxd1, Mxra8,
Mynn, Myo10, Myo1b, Myo1e, N4bp3, Nalf1, Nampt, Nap1l5, Napepld, Nat8l, Nav1, Nav2, Nceh1, Ncmap, Ncoa1, Ncr1, Ndc1, Nde1, Ndel1, Ndrg1, Nebl, Necab2, Necap1, Nell2, Neto1,
Nexn, Nfasc, Nfat5, Nfatc1, Nfia, Nherf1, Niban1, Ninj1, Nipa1, Nipsnap1, Nkd1, Nol11, Arc, Nptx1, Nptxr, Npy2r, Nr1i2, Nr2e1, Nr4a3, Nr5a1, Nrarp, Nrcam, Nrep, Nrg1, Nrip2,
Nrp1, Nrxn1, Nsg2, Ntrk2, Nuak2, Nucb1, Nucks1, Nudt12, Nudt16, Nudt19, Nudt4, Nup153, Nup50, Nup58, Nus1, Nxn, NXPE1, Nxph2, Olfm1, Opcml, Ophn1, Optn, Or51e2, Osbpl11, Otub2,
Otud7b, Oxr1, Oxsr1, P2rx7, Pabir1, Pabpc4, Pacs1, Padi2, Paip2b, Pan3, Pappa, Pard3b, Parp11, Parp16, Parva, Patj, Patl1, Pax2, Pax5, Pax7, Pcdh19, Pcdhga1, Pcdhga10, Pcdhga11, Pcdhga12,
Pcdhga2, Pcdhga3, Pcdhga4, Pcdhga5, Pcdhga6, Pcdhga7, Pcdhga8, Pcdhga9, Pcdhgb1, Pcdhgb2, PCDHGB3, Pcdhgb4, Pcdhgb5, Pcdhgb6, Pcdhgb7, Pcdhgc3, Pcdhgc4, Pcdhgc5, Pcgf2, Pcsk9, Pcyt1b, Pdcd2, Pde1b, Pde7b, Pdgfc,
Pdgfra, Pdk3, Pdlim5, Pdp1, Pdpn, Pds5a, Pdxp, Pea15a, Peak1, Pear1, Peg10, Peg3, Peli3, Per3, Pgap1, Pgap2, Pgap3, Pgap6, Pgbd5, Pgpep1, Pgr, Pgrmc2, Phactr2, Phc2, Phc3,
Phf20l1, Phf21a, Phf23, Phip, Phka1, Phlda3, Phlpp2, Pi15, Pid1, Pik3c2b, Pip5kl1, Pitpnm3, Pkdcc, Pkp2, Plagl2, Plcb3, Plcb4, Pld1, Plec, Plekha1, Plekhg1, Plpp6, Plxdc1, Ccn3, Plxna2,
Pmepa1, Pnma3, Pnma5, Pnrc2, Pomgnt1, Pomt2, Popdc1, Pou2f3, Pou3f2, Pou6f1, Ppara, Ppargc1b, Ppat, Pphln1, Ppif, Ppm1f, Ppm1h, Ppm1k, Ppme1, Ppp1r12a, Ppp1r12b, Ppp1r1a, Ppp1r1b, Ppp1r2, Ppp1r21,
Ppp1r3a, Ppp1r9a, Ppp2r5d, Ppp3ca, Ppp4r3b, Ppp6c, Ppp6r2, Pptc7, Prcd, Prdm16, Prdm5, Prkaa1, Prkaa2, Prkab2, Pkd1, Prnd, Prodh, Prom2, Proser1, Prpf40a, Prr5l, Prrt3, Prss23, Psd4, Psen1,
Ptar1, Ptcd2, Ptdss2, Pter, Ptk2b, Ptp4a2, Ptp4a3, Ptpn14, Ptpn7, Ptprj, Ptpro, Ptprt, Ptrh1, Pum1, Purb, Pus7l, Pwwp2a, Pym1, Qki, Rab27b, Rab31, Rab39b, Rab3d, Rabep1, Rad18,
Rai1, Ralgapa1, Ranbp10, Ranbp2, Rap1gap, Rasa1, Rasl10b, Raver1, Rb1, Rbbp6, Rbm15b, Rbm33, Rbpms, Rbpms2, Rbx1, Reck, Reln, Repin1, Reps2, Rere, Rftn1, Rfx4, Rgl1, Rgl3, Rgs6,
Rhobtb2, Rhobtb3, Rhpn1, Ric8b, Rictor, Rassf4, Ring1, Riox2, Rlim, Rmdn1, Rnd2, RNF103-CHMP3, Rnf111, Rnf112, Rnf114, Rnf157, Rnf169, Rnf222, Rnf40, Rnf7, Rnft2, Ro60, Rogdi, Rora, Rorb,
Rpf1, Rpgr, Rprd1a, Rprd2, Rps6ka2, Rps6ka3, Rps6ka4, Rragd, Rrp7a, Rspo4, Rundc3a, Runx2, Rxra, S100a2, S1pr1, Saa2, Samd4, Samd5, Samsn1, Sarm1, Satb1, Scaf1, Scamp1, Scarb2, Scmh1,
Scn4b, Scn9a, Scnn1a, Scoc, Scrt1, Scrt2, Scube1, Sec62, Sel1l, Sema4c, Sema4d, Septin2, Septin6, Septin8, Serinc2, Serinc5, Serpina10, Serpine1, Setbp1, Sez6l, Sf3a1, Sft2d3, Sfxn3, Sfxn5, Sgk3,
Sgms2, Sh2d4a, Sh3d19, Sh3pxd2a, Sh3pxd2b, Sh3tc2, Shank2, Shb, Shc1, Shc3, Shisa2, Shisa7, Shisal1, Shroom4, Shtn1, Six4, Slamf6, Slc10a7, Slc15a3, Slc17a5, Slc1a2, Slc1a3, Slc1a4, Slc22a14, Slc22a7,
Slc24a2, Gda, Slc25a23, Slc25a29, Slc25a36, Slc25a45, Slc26a1, Slc26a10, Slc26a7, Slc27a1, Slc2a13, Slc2a4, Slc2a6, Slc30a6, Slc35c1, Slc35f6, Slc36a1, Slc37a2, Slc37a4, Slc39a14, Slc45a4, Slc49a4, Slc4a7, Slc5a12, Slc5a3,
Slc5a8, Slc6a1, Slc6a6, Slc7a13, Slc7a1, Slc7a2, Slc7a8, Slc9a6, Slc9a9, Slit1, Slitrk1, Slmap, Slu7, Smad1, Smad2, Smad3, Smad7, Smad9, Smarca5, Smarcad1, Smarcd1, Smc1a, Smc2, Smg7, Smim8, Snai1,
Snapc1, Snapc3, Snrpa, Sntb1, Sntb2, Snx19, Snx30, Snx8, Soat2, Socs4, Sorbs3, Sorcs2, Sowahd, Sox14, Sox6, Sp7, Spag9, Spata18, Spata2, Spata2l, Spata46, Spats2l, Spdef, Speg, Spn,
Spns2, Spock1, Spock2, Spred1, Spry4, Sptlc2, Srek1ip1, Srgap1, Srgap3, Srpra, Srrm1, Srrm4, Srsf1, Ssh1, Ssr3, St8sia1, St8sia3, Stab2, Stat5b, Stc1, Steap3, Steap4, Stim1, Stk10, Stk16,
Stk17b, Stk36, Stk40, Stmn3, Strn3, Stx16, Stx18, Stx1a, Stxbp4, Stxbp5, Stxbp5l, Suox, Supt3, Susd2, Susd6, Suv39h1, Suz12, Sv2b, Swt1, Sybu, Syk, Syn2, Syncrip, Syndig1, Syngr3,
Syt1, Syt15, Syt2, Tacc1, Tacr1, Taf5l, Tafa4, Tafa5, Tagln, Tal1, Tanc1, Tanc2, Tars1, Tbc1d14, Tbc1d23, Tbc1d24, Tbc1d2b, Tbc1d30, Tbcel, Tbkbp1, Tbl1xr1, Tcaf1, Tcf21, Tcl1, Tcta,
Tenm4, Tent4b, Tent5c, Tes, Tfap2b, Tgfa, Tgfbr1, Tgm2, Tgoln2, Thap6, Thbs1, Timp2, Tiprl, Tjp2, Tmcc1, Tmcc2, Tmcc3, Tmem100, Tmem106a, Tmem108, Tmem120b, Tmem121, Tmem132b, Tmem132d, Tmem135,
Tmem151b, Tmem154, Tmem164, Tmem184b, Tmem201, Tmem242, Tmem245, Tmem258, Tmem268, Tmem33, Tmem42, Tmem47, Tmem59l, Tmem63a, Tmem64, Tmod2, Tmsb15a, Tmtc2, Tnfaip1, Tnfrsf10b, Tnfrsf8, Tnfsf10, Tnp2, Tnpo2, Tnrc18,
Tns3, Tns4, Tom1, Top1, Tor1b, TPD52L3, Tpgs2, Tpi1, Tppp, Trappc2l, Trib3, Trim13, Trim25, Trim33, Trim67, Triobp, TRL-AAG2-3, Tsc22d3, Tshr, Tspan11, Tspan18, Tspan2, Tspan3, Tspyl4, Ttc33,
Ttc39c, Ttc7, Tubb1, Tufm, Tusc3, Twsg1, Txlna, Ube2e2, Ube2k, Ube2w, Ube3b, Ubfd1, Ubiad1, Ubox5, Ubr5, Ubxn10, Ubxn7, Ufl1, Uggt1, Unc5a, Unc80, Upk1a, Uqcrb, Urb1, Urm1,
Ush1g, Usp14, Usp18, Usp31, Usp5, Utp15, Uvrag, Vamp2, Vangl1, Vangl2, Vapb, Vcf1, Vgll3, Vps13c, Vps26c, Vps37b, Vps37c, Vps39, Vps53, Wac, Wasf2, Wdcp, Wdfy3, Wdfy4, Wdr26,
Wdr5, Wdr82, Wdtc1, Wipf3, Wipi2, Wnk1, Wnt5a, Wnt7b, Wsb2, Wscd1, Wwc2, Xk, Xpnpep3, Xpo4, Xpo6, Xpo7, Xpr1, Xrcc4, Xrn1, Yeats4, Ypel1, Ypel2, Ypel3, Ywhah, Zbtb14,
Zbtb18, Zbtb24, Zbtb38, Zbtb42, Zbtb43, Zc3h13, Zc3h4, Zc3hav1, Zfand5, Zfp106, Zfp112, Zfp148, Zfp219, Zfp280d, Zfp3, Zfp341, Zfp385b, Zfp518a, Zfp523, Zfp574, Zfp592, Zfp618, Zfp641, Zfp652, Zfp661,
Zfp704, Zfp770, Zfp91, Zfx, ZFY, Zfyve1, Zkscan1, Zkscan8, Zmat3, Zmiz2, Zmym2, Zmym3, Zmym5, Zmym6, ZNF233, ZNF398, ZNF648, Znfx1, Zranb1, Sp2, Zswim6, Zxdb, Zxdc
